Organism: Drosophila melanogaster
Source: Gene Ontology annotations
Aspect: cellular component
Evidence codes: IBA biological aspect of ancestor; IEA electronic annotation

Genes annotated directly (3):
- Ca-alpha1T (Ca[2+]-channel protein alpha[[1]] subunit T): part of, IBA
- NaCP60E (Na channel protein 60E): part of, IEA; IBA
- para (paralytic): part of, IEA; IBA

GO term: voltage-gated sodium channel complex
A sodium channel in a cell membrane whose opening is governed by the membrane potential.
Identifier: GO:0001518
Synonyms: voltage gated sodium channel complex; voltage-dependent sodium channel complex; voltage-sensitive sodium channel complex
Parent terms: is a sodium channel complex; is a plasma membrane protein complex
